ZNF540 (zinc finger protein 540)
Homo sapiens, ChEA3, GTEx co-expression library

Content: the 300 genes whose expression follows the factor's most closely across GTEx samples

Co-expressed genes (300):
GPRASP1, ICA1L, L3MBTL1, ZNF248, DTX3, EID2B, RTL5, UNC80, UNC79, WDR17, CRMP1, FBXO44, ATP8A2, AP3B2, ADGRB3, CELF3, ZC3H12B, SLC25A14, GDI1, TMEM25, SLC25A27, PRR36, ZSCAN18, TCEAL2, ZNF781,
USP11, GPRASP2, CELSR3, TTC3, MAPK8IP3, ZNF793, PWAR6, P4HTM, UNC13A, PRRT2, TERF2IP, PCNX2, KSR2, APBB1, CPT1C, MICU3, NBEA, GRIPAP1, GNB5, SPTBN4, CAPRIN2, CACNA1B, PCLO, KNDC1, RIC3,
KHDC1, CROCCP3, CLASP2, ZNF667, SLC22A17, DENND6B, SLC2A11, PURG, C20orf203, PPP1R3E, AHI1, SALL2, ACTL6B, STXBP1, POU6F1, SEZ6L2, AMER3, CRTC1, TCEAL6, MADD, KLC2, BEX2, C2CD5, ARHGAP44, LINC00665,
LRP2BP, GPR61, VAMP2, SLC7A14, FRRS1L, GPR173, LHFPL4, PRRT1, SGSM1, ZNF582-DT, SYNE1, NMNAT2, DOCK3, MAGEE2, GRIK2, RIPPLY2, EIF4A2, GPRASP3, PPM1H, SYT4, ZNF382, CLVS2, SCN3A, MATCAP1, GDAP1,
TRIM46, NAT14, SMIM18, PPP2R5B, TRIM9, CHIC1, SNAP91, CDH18, SRGAP3, KIAA0513, CAMTA1, LINC01284, STXBP5L, MTMR7, TTBK1, PREPL, PAK5, LZTS3, ZNF667-AS1, LUC7L3, GPR158, RHBDL1, CELF4, ADD2, LINC01567,
YPEL4, REEP2, NOL4, SH3GL2, SNAP25-AS1, PDZD7, CAMK2B, SV2A, ATP6V0A1, FAM171A2, ADAM22, ZNF529, ABHD14A, ZNF157, GNB3, SLC12A5, ANKS3, MAP6, RBM4B, RGS11, CLIP3, ADGRL1, ENO2, SCAMP5, ZNF493,
GPR137C, TMEM240, CELF6, CNKSR2, KCTD6, PNMA8A, RTN1, BEX4, NALCN, RAB26, CERS5, C14orf132, TSPYL4, FAM241B, TCEA2, BSN, IQSEC3, OSGEP, MIR770, GPR162, RPS6KL1, GARNL3, ARK2C, BEGAIN, ABCC8,
KLC1, SCN2A, GRIA2, STOX2, ANK2, TMEM161B-DT, MAGEE1, PODXL2, NECAP1, CTBP1, ASIC3, JPH4, MYT1L, NDRG4, RALYL, HECTD4, SLC35F3, CLSTN3, FGF17, RIT2, JAKMIP3, TMEM59L, TRO, MYT1, ZBED8,
NAP1L2, PHEX-AS1, NDRG3, TMEM179, GRIA4, RALGPS1, UBAP1L, TMEM63C, SRRM3, DYNC1I1, TMEM120B, PPIP5K1, MAPK8IP2, ZSCAN1, KIF3A, STMN3, CACNG2, INPP5F, B4GALNT1, DISP2, LRRC74BNL, SEZ6, NYAP1, IRGQ, KCNQ2,
GPR148, UNC5A, MAST1, HTR5A, TUB, ARL3, SPOCK2, DNM3, DGKE, RNF112, OPCML, DPP6, MPP2, ATP6V1G2, GDAP1L1, FAM66C, SLC6A17, CACNB4, GABRB3, XKR7, CDH10, ZNF334, SRRM4, AJM1, STX1B,
GPR19, LINC00632, ZNF25, ZNF285, ELAVL3, FZD3, PHYHIP, PABPC1L2A, RNFT2, EPM2AIP1, SLC45A1, PSD3, CLSTN1, ABI2, ATP2B2, SCG5, SYNGR1, CA10, CALM1, KCNJ3, MAPRE3, NEXMIF, BTBD8, KCTD8, NALF1,
NDST3, SNRPN, AAK1, ATP2B3, IGIP, NPDC1, LINC01516, AMPH, KCND2, FAM131A, MATR3, BEX1, MCF2L, LINC02693, GGT7, GABBR1, SYT14, CNTNAP1, ATP6V0E2, DMRTC1B, ZCCHC18, SEMA4F, THYN1, ZNF549, MAPT
